16729877-GeneTable
Homo sapiens, Harmonizome dataset GeneSigDB Published Gene Signatures

Study: PMID:16729877
Link: http://genesigdb.org/genesigdb/signaturedetail.jsp?signatureId=16729877-GeneTable
Set type: PubMedID
Association: gene-PubMedID associations by PubMedID of publication reporting gene signature
Measurement: association by data aggregation

Genes (54):
- ABAT (4-aminobutyrate aminotransferase)
- AGR2 (anterior gradient 2, protein disulphide isomerase family member)
- AIF1L (allograft inflammatory factor 1 like)
- ANXA1 (annexin A1)
- ART3 (ADP-ribosyltransferase 3 (inactive))
- BBOX1 (gamma-butyrobetaine hydroxylase 1)
- CDK6 (cyclin dependent kinase 6)
- CHST3 (carbohydrate sulfotransferase 3)
- CMBL (carboxymethylenebutenolidase homolog)
- CREB3L4 (cAMP responsive element binding protein 3 like 4)
- CTSV (cathepsin V)
- CYB5A (cytochrome b5 type A)
- CYP39A1 (cytochrome P450 family 39 subfamily A member 1)
- DNAJC12 (DnaJ heat shock protein family (Hsp40) member C12)
- DNALI1 (dynein axonemal light intermediate chain 1)
- DYNLRB2 (dynein light chain roadblock-type 2)
- EGFR (epidermal growth factor receptor)
- EN1 (engrailed homeobox 1)
- FABP7 (fatty acid binding protein 7)
- FBP1 (fructose-bisphosphatase 1)
- FMO5 (flavin containing dimethylaniline monoxygenase 5)
- GABRP (gamma-aminobutyric acid type A receptor subunit pi)
- GLIPR2 (GLI pathogenesis related 2)
- HACD1 (3-hydroxyacyl-CoA dehydratase 1)
- HORMAD1 (HORMA domain containing 1)
- INAVA (innate immunity activator)
- KRT23 (keratin 23)
- LEMD1 (LEM domain containing 1)
- LMO4 (LIM domain only 4)
- MACIR (macrophage immunometabolism regulator)
- MLPH (melanophilin)
- MSX2 (msh homeobox 2)
- NMB (neuromedin B)
- NOSTRIN (nitric oxide synthase trafficking)
- NPNT (nephronectin)
- PLCE1 (phospholipase C epsilon 1)
- PROM1 (prominin 1)
- PSAT1 (phosphoserine aminotransferase 1)
- RAP2A (RAP2A, member of RAS oncogene family)
- REEP1 (receptor accessory protein 1)
- RHOH (ras homolog family member H)
- S100A8 (S100 calcium binding protein A8)
- S100B (S100 calcium binding protein B)
- SCRG1 (stimulator of chondrogenesis 1)
- SLC27A2 (solute carrier family 27 member 2)
- SLC39A6 (solute carrier family 39 member 6)
- SLPI (secretory leukocyte peptidase inhibitor)
- SOD2 (superoxide dismutase 2)
- STK32B (serine/threonine kinase 32B)
- SUSD3 (sushi domain containing 3)
- SYNM (synemin)
- TFF3 (trefoil factor 3)
- ZIC1 (Zic family zinc finger 1)
- ZNF552 (zinc finger protein 552)
